mitochondrion (part 4 of 4)
Arabidopsis thaliana, Gene Ontology annotations

A semiautonomous, self replicating organelle that occurs in varying numbers, shapes, and sizes in the cytoplasm of virtually all eukaryotic cells. It is notably the site of tissue respiration.

Identifier: GO:0005739
Synonyms: mitochondria
Parent terms: is a intracellular membrane-bounded organelle; part of cytoplasm
Child terms with annotated genes: mitochondrial envelope (438); mitochondrial matrix (160); mitochondrial protein-containing complex (109)
Aspect: cellular component
Evidence codes: EXP inferred from experiment; HDA high-throughput direct assay; IBA biological aspect of ancestor; IDA direct assay; IEA electronic annotation; IMP mutant phenotype; IPI physical interaction; ISM sequence model; ISS sequence or structural similarity; NAS non-traceable author statement; TAS traceable author statement

Genes annotated directly: located in, ISM, continued:
AT2G40715, AT2G40720, AT2G40820, AT2G40935, AT2G40955, AT2G41150, AT2G41231, AT2G41355, AT2G41417, AT2G41445, AT2G41473, AT2G41505, AT2G41515, AT2G41600, AT2G41610, AT2G41930, AT2G42140, AT2G42770, AT2G43090, AT2G43310, AT2G43390, AT2G43440, AT2G43450, AT2G43740, AT2G43865,
AT2G44000, AT2G44010, AT2G44020, AT2G44220, AT2G44600, AT2G44735, AT2G44930, AT2G45243, AT2G45520, AT2G45930, AT2G45940, AT2G46308, AT2G46375, AT2G46380, AT2G46455, AT2G46535, AT2G46765, AT2G47200, AT2G47360, AT2G47480, AT2G47485, AT2G47630, AT2G47844, AT2G47885, AT2G48000,
AT2G48090, AT2G48121, AT3G01175, AT3G01319, AT3G01324, AT3G01325, AT3G01327, AT3G01345, AT3G01380, AT3G01415, AT3G01475, AT3G01580, AT3G01630, AT3G01790, AT3G01930, AT3G01980, AT3G02010, AT3G02245, AT3G02390, AT3G02420, AT3G02450, AT3G02460, AT3G02500, AT3G02640, AT3G02677,
AT3G02975, AT3G03010, AT3G03020, AT3G03060, AT3G03160, AT3G03170, AT3G03290, AT3G03370, AT3G03430, AT3G03580, AT3G03610, AT3G03880, AT3G04184, AT3G04650, AT3G05165, AT3G05365, AT3G05425, AT3G05510, AT3G05640, AT3G05936, AT3G05937, AT3G06040, AT3G06085, AT3G06145, AT3G06180,
AT3G06280, AT3G06320, AT3G06435, AT3G06545, AT3G06710, AT3G06920, AT3G07350, AT3G07425, AT3G07440, AT3G07450, AT3G07568, AT3G07760, AT3G08600, AT3G08620, AT3G08980, AT3G09085, AT3G10240, AT3G10310, AT3G10439, AT3G10605, AT3G10815, AT3G10930, AT3G10986, AT3G11060, AT3G11165,
AT3G11560, AT3G11620, AT3G11745, AT3G11860, AT3G11880, AT3G12030, AT3G12730, AT3G12870, AT3G12940, AT3G12955, AT3G13062, AT3G13075, AT3G13404, AT3G13420, AT3G13435, AT3G13437, AT3G13677, AT3G13857, AT3G13880, AT3G13882, AT3G13900, AT3G14060, AT3G14330, AT3G14340, AT3G14430,
AT3G14463, AT3G14467, AT3G14730, AT3G14830, AT3G14981, AT3G15130, AT3G15160, AT3G15200, AT3G15251, AT3G15260, AT3G15490, AT3G15518, AT3G15570, AT3G15604, AT3G15605, AT3G15780, AT3G15860, AT3G15909, AT3G15910, AT3G16020, AT3G16120, AT3G16200, AT3G16432, AT3G16560, AT3G16610,
AT3G16712, AT3G16930, AT3G17190, AT3G17490, AT3G17500, AT3G17655, AT3G17765, AT3G18020, AT3G18150, AT3G18235, AT3G18240, AT3G18280, AT3G18282, AT3G18291, AT3G18320, AT3G18350, AT3G18530, AT3G18580, AT3G18670, AT3G18775, AT3G18800, AT3G18840, AT3G18915, AT3G19055, AT3G19274,
AT3G19330, AT3G19530, AT3G19540, AT3G19550, AT3G19552, AT3G19613, AT3G19615, AT3G19660, AT3G19663, AT3G20155, AT3G20300, AT3G20362, AT3G20510, AT3G20530, AT3G20555, AT3G20730, AT3G20900, AT3G21371, AT3G21473, AT3G22022, AT3G22053, AT3G22415, AT3G22565, AT3G22690, AT3G23123,
AT3G23172, AT3G23180, AT3G23190, AT3G23200, AT3G23330, AT3G23360, AT3G23960, AT3G23970, AT3G24093, AT3G24542, AT3G24575, AT3G24690, AT3G24750, AT3G24929, AT3G25012, AT3G25013, AT3G25090, AT3G25160, AT3G25260, AT3G25460, AT3G25550, AT3G25610, AT3G25716, AT3G25727, AT3G26135,
AT3G26147, AT3G26235, AT3G26237, AT3G26350, AT3G26360, AT3G26395, AT3G26445, AT3G26470, AT3G26540, AT3G26800, AT3G26950, AT3G27325, AT3G27340, AT3G27425, AT3G27470, AT3G27475, AT3G27590, AT3G27770, AT3G27870, AT3G27900, AT3G28120, AT3G28216, AT3G28410, AT3G28420, AT3G28540,
AT3G28720, AT3G28899, AT3G28960, AT3G29034, AT3G29070, AT3G29130, AT3G29255, AT3G29305, AT3G29385, AT3G29455, AT3G29560, AT3G29633, AT3G29639, AT3G29796, AT3G29970, AT3G30160, AT3G30222, AT3G30305, AT3G30320, AT3G30705, AT3G30823, AT3G31350, AT3G32420, AT3G32896, AT3G33187,
AT3G33494, AT3G41762, AT3G42075, AT3G42148, AT3G42180, AT3G42630, AT3G42780, AT3G42870, AT3G42990, AT3G43153, AT3G43280, AT3G43410, AT3G43420, AT3G43480, AT3G43500, AT3G43574, AT3G43580, AT3G43645, AT3G43682, AT3G43740, AT3G43837, AT3G44070, AT3G44210, AT3G44405, AT3G44430,
AT3G44435, AT3G44555, AT3G44635, AT3G44690, AT3G44695, AT3G44716, AT3G44753, AT3G44760, AT3G44769, AT3G44770, AT3G44935, AT3G44980, AT3G45210, AT3G45243, AT3G45248, AT3G45252, AT3G45320, AT3G45440, AT3G45443, AT3G45510, AT3G45577, AT3G45673, AT3G45730, AT3G45910, AT3G46140,
AT3G46310, AT3G46450, AT3G46610, AT3G46666, AT3G46735, AT3G46760, AT3G46845, AT3G46870, AT3G46950, AT3G47030, AT3G47100, AT3G47295, AT3G47341, AT3G47830, AT3G47840, AT3G48131, AT3G48140, AT3G48185, AT3G48209, AT3G48343, AT3G48475, AT3G48675, AT3G48830, AT3G49115, AT3G49142,
AT3G49230, AT3G49270, AT3G49710, AT3G49730, AT3G49740, AT3G49796, AT3G50123, AT3G50150, AT3G50160, AT3G50373, AT3G50420, AT3G50430, AT3G50685, AT3G50900, AT3G51050, AT3G51130, AT3G51200, AT3G51320, AT3G51325, AT3G51400, AT3G51540, AT3G51760, AT3G52105, AT3G52130, AT3G52520,
AT3G52526, AT3G52680, AT3G52830, AT3G52941, AT3G53170, AT3G53294, AT3G53470, AT3G53611, AT3G53910, AT3G53940, AT3G54065, AT3G54085, AT3G54190, AT3G54363, AT3G54410, AT3G54510, AT3G54570, AT3G54730, AT3G55513, AT3G55566, AT3G55605, AT3G55640, AT3G55840, AT3G55860, AT3G55900,
AT3G55935, AT3G56010, AT3G56220, AT3G56260, AT3G56290, AT3G56390, AT3G56500, AT3G56550, AT3G56670, AT3G56810, AT3G56820, AT3G57100, AT3G57110, AT3G57170, AT3G57210, AT3G57250, AT3G57320, AT3G57440, AT3G57465, AT3G57570, AT3G57640, AT3G57787, AT3G57810, AT3G57880, AT3G57900,
AT3G58720, AT3G58875, AT3G59040, AT3G59435, AT3G59450, AT3G59460, AT3G59490, AT3G59500, AT3G59640, AT3G59680, AT3G59880, AT3G60040, AT3G60050, AT3G60286, AT3G60480, AT3G60560, AT3G60590, AT3G60690, AT3G60760, AT3G60975, AT3G61160, AT3G61170, AT3G61300, AT3G61340, AT3G61500,
AT3G61571, AT3G61826, AT3G61829, AT3G61870, AT3G61898, AT3G61930, AT3G61962, AT3G62220, AT3G62260, AT3G62380, AT3G62400, AT3G62450, AT3G62499, AT3G62500, AT3G62650, AT3G62890, AT3G63052, AT3G63215, AT3G63230, AT3G63340, AT3G63450, AT4G00005, AT4G00030, AT4G00695, AT4G00880,
AT4G00883, AT4G00925, AT4G00960, AT4G01130, AT4G01210, AT4G01435, AT4G01535, AT4G01570, AT4G01671, AT4G01703, AT4G01915, AT4G02040, AT4G02100, AT4G02465, AT4G02530, AT4G02541, AT4G02690, AT4G02750, AT4G02830, AT4G02920, AT4G03090, AT4G03113, AT4G03115, AT4G03292, AT4G03298,
AT4G03410, AT4G03443, AT4G03505, AT4G03635, AT4G03740, AT4G03820, AT4G04078, AT4G04180, AT4G04190, AT4G04320, AT4G04555, AT4G04745, AT4G04925, AT4G04957, AT4G05071, AT4G05095, AT4G05097, AT4G05160, AT4G05220, AT4G05612, AT4G05620, AT4G05632, AT4G06490, AT4G06639, AT4G06643,
AT4G06655, AT4G06676, AT4G07408, AT4G07524, AT4G07825, AT4G07868, AT4G07965, AT4G07995, AT4G08140, AT4G08210, AT4G08263, AT4G08406, AT4G08535, AT4G08593, AT4G08691, AT4G08740, AT4G08760, AT4G08868, AT4G08874, AT4G09210, AT4G09260, AT4G09440, AT4G09649, AT4G09784, AT4G09850,
AT4G09860, AT4G09930, AT4G09965, AT4G10140, AT4G10305, AT4G10430, AT4G10613, AT4G10843, AT4G10970, AT4G11610, AT4G11630, AT4G11800, AT4G11845, AT4G12005, AT4G12220, AT4G12380, AT4G12410, AT4G12543, AT4G12617, AT4G12731, AT4G12735, AT4G12990, AT4G13040, AT4G13100, AT4G13190,
AT4G13266, AT4G13440, AT4G13450, AT4G13572, AT4G13575, AT4G13577, AT4G13650, AT4G13790, AT4G14105, AT4G14170, AT4G14305, AT4G14450, AT4G14730, AT4G15010, AT4G15025, AT4G15096, AT4G15520, AT4G15563, AT4G15620, AT4G15720, AT4G15765, AT4G15960, AT4G15970, AT4G16000, AT4G16008,
AT4G16030, AT4G16162, AT4G16260, AT4G16447, AT4G16460, AT4G16580, AT4G16855, AT4G16915, AT4G16955, AT4G17215, AT4G17245, AT4G17250, AT4G17310, AT4G17616, AT4G17900, AT4G17910, AT4G18203, AT4G18215, AT4G18230, AT4G18335, AT4G18422, AT4G18425, AT4G18740, AT4G18840, AT4G18860,
AT4G19070, AT4G19095, AT4G19240, AT4G19430, AT4G19450, AT4G19650, AT4G19900, AT4G19930, AT4G19940, AT4G19980, AT4G19985, AT4G20220, AT4G20290, AT4G20310, AT4G20350, AT4G20470, AT4G20690, AT4G20735, AT4G20770, AT4G20935, AT4G20953, AT4G21065, AT4G21213, AT4G21300, AT4G21460,
AT4G21515, AT4G21740, AT4G21780, AT4G21902, AT4G21926, AT4G22190, AT4G22370, AT4G22440, AT4G22463, AT4G22510, AT4G22620, AT4G22760, AT4G22860, AT4G22940, AT4G23000, AT4G23760, AT4G23882, AT4G23960, AT4G24231, AT4G24265, AT4G24300, AT4G24310, AT4G24380, AT4G24413, AT4G24615,
AT4G24920, AT4G24950, AT4G25510, AT4G25870, AT4G26010, AT4G26040, AT4G26370, AT4G26415, AT4G26670, AT4G26770, AT4G26800, AT4G26965, AT4G27190, AT4G27220, AT4G27415, AT4G27510, AT4G27565, AT4G27654, AT4G27657, AT4G28010, AT4G28068, AT4G28085, AT4G28397, AT4G28400, AT4G28930,
AT4G29200, AT4G29548, AT4G29710, AT4G30050, AT4G30060, AT4G30097, AT4G30310, AT4G30390, AT4G30490, AT4G30670, AT4G30825, AT4G30970, AT4G31030, AT4G31260, AT4G31280, AT4G31330, AT4G31350, AT4G31351, AT4G31354, AT4G31355, AT4G31405, AT4G31441, AT4G31715, AT4G31875, AT4G31930,
AT4G32080, AT4G32208, AT4G32230, AT4G32295, AT4G32380, AT4G32535, AT4G33130, AT4G33150, AT4G33180, AT4G33310, AT4G33905, AT4G33920, AT4G33960, AT4G34265, AT4G34280, AT4G34760, AT4G34780, AT4G34790, AT4G34800, AT4G34810, AT4G34881, AT4G35025, AT4G35130, AT4G35375, AT4G35410,
AT4G35430, AT4G35905, AT4G36170, AT4G36420, AT4G36500, AT4G36510, AT4G36550, AT4G36560, AT4G36790, AT4G36791, AT4G36795, AT4G36925, AT4G37170, AT4G37220, AT4G37290, AT4G37295, AT4G37380, AT4G37409, AT4G37483, AT4G37660, AT4G37685, AT4G37860, AT4G38005, AT4G38010, AT4G38060,
AT4G38120, AT4G38150, AT4G38213, AT4G38405, AT4G38490, AT4G38500, AT4G38540, AT4G38820, AT4G38825, AT4G38860, AT4G38870, AT4G38905, AT4G39060, AT4G39420, AT4G39530, AT4G39925, AT4G39930, AT4G40063, AT4G40080, AT5G01010, AT5G01017, AT5G01080, AT5G01110, AT5G01445, AT5G01881,
AT5G01895, AT5G01910, AT5G02060, AT5G02065, AT5G02090, AT5G02440, AT5G02650, AT5G02690, AT5G02700, AT5G02740, AT5G02760, AT5G02830, AT5G02940, AT5G03010, AT5G03090, AT5G03130, AT5G03345, AT5G03545, AT5G03560, AT5G03830, AT5G03995, AT5G04267, AT5G04750, AT5G04790, AT5G04960,
AT5G05070, AT5G05113, AT5G05370, AT5G05430, AT5G05735, AT5G05880, AT5G05990, AT5G06120, AT5G06130, AT5G06180, AT5G06190, AT5G06260, AT5G06265, AT5G06280, AT5G06470, AT5G06540, AT5G06660, AT5G06740, AT5G06750, AT5G06811, AT5G07175, AT5G07400, AT5G07571, AT5G08090, AT5G08240,
AT5G08510, AT5G08770, AT5G09225, AT5G09445, AT5G09580, AT5G09711, AT5G09770, AT5G09940, AT5G10150, AT5G10190, AT5G10695, AT5G10990, AT5G11020, AT5G11070, AT5G11416, AT5G11425, AT5G11565, AT5G11640, AT5G11730, AT5G11870, AT5G11910, AT5G11930, AT5G11975, AT5G12043, AT5G12280,
AT5G12340, AT5G12880, AT5G13070, AT5G13140, AT5G13295, AT5G13560, AT5G13825, AT5G13890, AT5G14080, AT5G14160, AT5G14260, AT5G14360, AT5G14410, AT5G14515, AT5G14550, AT5G14560, AT5G14850, AT5G14880, AT5G15190, AT5G15200, AT5G15240, AT5G15360, AT5G15420, AT5G15537, AT5G15581,
AT5G15680, AT5G15725, AT5G15745, AT5G15843, AT5G16030, AT5G16170, AT5G16200, AT5G16285, AT5G16520, AT5G16860, AT5G16870, AT5G17167, AT5G17190, AT5G17522, AT5G17820, AT5G17950, AT5G18030, AT5G18040, AT5G18404, AT5G18705, AT5G18735, AT5G18748, AT5G18780, AT5G18790, AT5G18850,
AT5G18933, AT5G18950, AT5G19030, AT5G19570, AT5G19595, AT5G19675, AT5G19750, AT5G19875, AT5G19970, AT5G20120, AT5G20180, AT5G20370, AT5G20430, AT5G20950, AT5G20995, AT5G21080, AT5G21125, AT5G21222, AT5G21910, AT5G22050, AT5G22170, AT5G22190, AT5G22200, AT5G22210, AT5G22280,
AT5G22505, AT5G22560, AT5G22590, AT5G22608, AT5G22785, AT5G22970, AT5G23160, AT5G23380, AT5G23460, AT5G23535, AT5G23550, AT5G23908, AT5G23920, AT5G24130, AT5G24215, AT5G24275, AT5G24313, AT5G24316, AT5G24600, AT5G24830, AT5G24840, AT5G24970, AT5G25100, AT5G25630, AT5G25755,
AT5G25850, AT5G25920, AT5G25990, AT5G26100, AT5G26622, AT5G26692, AT5G26730, AT5G26731, AT5G26955, AT5G26970, AT5G27020, AT5G27065, AT5G27110, AT5G27247, AT5G27300, AT5G27340, AT5G27390, AT5G27440, AT5G27606, AT5G27607, AT5G27730, AT5G27760, AT5G27893, AT5G28295, AT5G28340,
AT5G28345, AT5G28370, AT5G28380, AT5G28442, AT5G28460, AT5G28462, AT5G28463, AT5G28491, AT5G28560, AT5G28910, AT5G28919, AT5G28920, AT5G29050, AT5G30360, AT5G34780, AT5G34869, AT5G35069, AT5G35090, AT5G35100, AT5G35160, AT5G35195, AT5G35230, AT5G35300, AT5G35375, AT5G35510,
AT5G35580, AT5G35603, AT5G35760, AT5G35890, AT5G35927, AT5G35930, AT5G36130, AT5G36280, AT5G36710, AT5G36722, AT5G36800, AT5G36810, AT5G36900, AT5G36925, AT5G37240, AT5G37478, AT5G37550, AT5G37590, AT5G37715, AT5G37793, AT5G38310, AT5G38397, AT5G38650, AT5G38730, AT5G38747,
AT5G38865, AT5G39010, AT5G39240, AT5G39330, AT5G39350, AT5G39370, AT5G39430, AT5G39450, AT5G39470, AT5G39530, AT5G39570, AT5G39715, AT5G39790, AT5G39840, AT5G39940, AT5G40000, AT5G40382, AT5G40400, AT5G40405, AT5G40500, AT5G40595, AT5G40630, AT5G40710, AT5G40750, AT5G40855,
AT5G40970, AT5G41071, AT5G41109, AT5G41401, AT5G41420, AT5G41530, AT5G41660, AT5G41680, AT5G42000, AT5G42146, AT5G42330, AT5G42410, AT5G42504, AT5G42530, AT5G42610, AT5G42690, AT5G42785, AT5G42825, AT5G42965, AT5G43068, AT5G43140, AT5G43150, AT5G43185, AT5G43480, AT5G43745,
AT5G43820, AT5G44005, AT5G44010, AT5G44060, AT5G44270, AT5G44306, AT5G44563, AT5G44565, AT5G44566, AT5G44574, AT5G44575, AT5G44578, AT5G44580, AT5G44720, AT5G45095, AT5G45113, AT5G45115, AT5G45469, AT5G45540, AT5G45560, AT5G45573, AT5G45590, AT5G45700, AT5G46025, AT5G46115,
AT5G46130, AT5G46150, AT5G46295, AT5G46680, AT5G46710, AT5G47130, AT5G47260, AT5G47360, AT5G47900, AT5G48340, AT5G48370, AT5G48530, AT5G48860, AT5G49250, AT5G49410, AT5G49525, AT5G49590, AT5G49640, AT5G49800, AT5G50130, AT5G50175, AT5G50220, AT5G50361, AT5G50365, AT5G50443,
AT5G50500, AT5G50540, AT5G50562, AT5G50565, AT5G50610, AT5G50665, AT5G50710, AT5G50910, AT5G50990, AT5G51090, AT5G51195, AT5G51360, AT5G51390, AT5G51420, AT5G51510, AT5G51670, AT5G51900, AT5G52045, AT5G52500, AT5G52950, AT5G52980, AT5G53240, AT5G53486, AT5G53637, AT5G53640,
AT5G53710, AT5G53730, AT5G53740, AT5G53850, AT5G54035, AT5G54043, AT5G54145, AT5G54330, AT5G54560, AT5G55010, AT5G55350, AT5G55510, AT5G55570, AT5G55580, AT5G55790, AT5G55840, AT5G55870, AT5G55880, AT5G55890, AT5G55893, AT5G55970, AT5G56120, AT5G56310, AT5G56730, AT5G56770,
AT5G56850, AT5G56985, AT5G57060, AT5G57230, AT5G57270, AT5G57400, AT5G57760, AT5G57785, AT5G57790, AT5G57910, AT5G57950, AT5G58100, AT5G58570, AT5G58930, AT5G59305, AT5G59350, AT5G59400, AT5G59600, AT5G59895, AT5G59960, AT5G60215, AT5G60260, AT5G60350, AT5G60430, AT5G60700,
AT5G60805, AT5G61280, AT5G61310, AT5G61340, AT5G61495, AT5G61520, AT5G61710, AT5G61800, AT5G61865, AT5G62060, AT5G62150, AT5G62330, AT5G62370, AT5G62400, AT5G62510, AT5G62570, AT5G62573, AT5G62660, AT5G62890, AT5G63220, AT5G63300, AT5G63375, AT5G63380, AT5G64130, AT5G64190,
AT5G64250, AT5G64395, AT5G64401, AT5G64480, AT5G64500, AT5G64650, AT5G64670, AT5G65225, AT5G65300, AT5G65440, AT5G65495, AT5G65560, AT5G65570, AT5G65610, AT5G65613, AT5G65620, AT5G65685, AT5G65820, AT5G65850, AT5G66053, AT5G66260, AT5G66290, AT5G66340, AT5G66595, AT5G66658,
AT5G66720, AT5G66820, AT5G66985, AT5G67220, AT5G67245, AT5G67610, ATG8C, AtIPCS3, ATK3, AtMg00040, AtMg00140, AtMg00150, AtMg00670, AtMg00690, AtMg00910, AtMg01020, AtMg01090, AtMg01260, AtMg01350, AtMg01370, ATMPK13, ATN, ATNTH1, ATNTT2, ATOEP16-4,
atp6-2, ATSAC1B, AUR2, BAG2, BAP1, BARS1, BAT5, BCDH BETA1, BGLU40, BGLU8, BIK1, BIOF, BLH11, BLOS1, BLT, BOR4, BR6OX1, BR6OX2, CalS7, CASP5, CAT5, CAT9, CAX3, CB5LP, CBL6,
ccb206, ccmFC, ccmFN1, CCMFN2, CCR1, CDG1, CDS1, CDS2, CER1, CF9, CHAL, CHY1, CINV1, CIPK3, CKI1, ckl12, ckl3, ckl4, ckl8, CLE10, CLE11, CLE12, CLE13, CLE14, CLE16,
CLE17, CLE19, CLE20, CLE21, CLE22, CLE25, CLE26, CLE27, CLE3, CLE4, CLE41, CLE42, CLE43, CLE44, CLE5, CLE6, CLE7, CLE8, CLE9, CLV3, CNGC10, CNGC11, CNGC12, CNGC13, CNGC16,
CNGC5, COR314-TM2, COR413-PM1, COR413-PM2, COW1, cox1, COX17, CP5, CPD, CPI1, cPT4, CRN, CRSH, CSY1, CSY2, CSY3, CTF2A, CTF2B, CYCA3;1, CYCJ18, CYP704B1, CYP705A15, CYP705A18, CYP705A19, CYP705A2,
CYP705A21, CYP705A28, CYP705A5, CYP706A5, CYP707A2, CYP707A4, CYP709B1, CYP709B3, CYP716A2, CYP71A13, CYP71A19, CYP71A20, CYP71A21, CYP71A22, CYP71A24, CYP71A25, CYP71A27, CYP722A1, CYP72A10, CYP72A9, CYP735A2, CYP76C6, CYP79A2, CYP81D6, CYP81D7,
CYP81G1, CYP84A4, CYP86A4, CYP87A2, CYP89A2, CYP89A6, CYP91A2, CYP98A8, CYTC-2, DAL1, DFO, DIC2, DIC3, DIN4, DJ1C, DML3, DMP7, DPMS3, ECB2, ECHIA, ECHID, ECS1, EDA6, EDL1, EDL2,
EDR2, EER5, EGY3, ELF4-L2, emb1273, emb1381, EMB2219, EMB2654, EMB2752, EMB2758, EMB3103, EMB3111, EMB3114, EMB3141, EMB93, EMP1, ENODL10, ENT6, EPC1, ER-ANT1, ERD2, ERD2B, ERD6, ERG28, EXO70H3,
FAC19, FAH2, FBS1, FBS3, FIP1, FLD, FOLB3, FOLT1, FPF1, FSD2, GAUT11, GCP4, GG1, GGT3, GIP1, GIP2, GLIP5, GLX1, GLYR1, GLYR2, GPAT2, GPAT3, GPAT6, GRF9, GSL03,
GSL05, GSL09, GSL1, GSL10, GSL8, GTG2, GulLO3, GXMT1, HB32, HCC2, HHP2, HHP3, HHP4, HHP5, HKT1, HMGS, HOS3-1, HP6, HR1, Hrd1B, HSPRO2, HST, HVA22D, IBR3, IDL2,
IDL3, IDL4, IDL5, IQD20, iqd9, KAN3, KAO2, KEA3, KPL, KT2, KT2/3, KUP6, LACS3, LAP3, LBD37, LBD38, LCBK1, LCD, LCR, LDL2, LDL3, LON2, LPAT4, LPAT5, LSH4,
LSH8, LUP5, MATR, MBAC1, MCT1, MDA1, MEE18, MEE26, MEE38, MEE55, MEF20, MEF21, MEF7, MEF8, MENG, Mfl1, MGT1, MGT2, MGT3, MGT6, MGT7, MIRO3, MIZ1, MKK5, MKK9,
MLO10, MLO14, MLO4, MLO6, MO1, MPK19, MRB1, MRD1, MRPL11, MSRB6, MSRB7, MSRB9, MYR1, MYR2, nad4, nad4L, ndhC, ndhG, NDT2, NET3C, NHD2, NHL1, NHL3, NHX2, NIA2,
NLA, NTH2, OFP9, OLEO1, ORG1, ORS1, OTP80, OTP82, P1R1, P5CS1, P5CS2, PAB1, PAO1, PAO2, PAO3, PAO5, PAPP2C, PAS2, PBCP, PC1, PCB2, PDE340, PDH-E1 ALPHA, PE11, PEN2,
PEP7, PEX22, PEX3, PEX3-1, PEX4, PFC1, PGR5-LIKE A, PGSIP2, PGSIP7, PHO1, Phox4, PHT3;3, PHT4;1, PIRL6, PIRL7, PK1, PK1B, PLC1, PLC4, PLC5, PLL2, PLL3, PLL4, PLL5, PLS,
PM-ANT, PMP22, PNC2, PNT1, PP2-A3, PP2-B7, PP2C5, PP2C74, PPD5, PPT1, PRA1.A3, PRK4, PROPEP1, PROPEP4, PROPEP5, PSAO, psbD, psbF, PSD2, PSS1, PTAC15, PTR4, PUM25, PXN, QC,
QQS, QUL2, RAC3, RALFL25, RARE1, RbcX2, RBL6, RBOHA, RCAR3, RCE1, RGF4, RGF5, RGF6, RGF8, RGF9, RHA2B, RHD4, RHS12, RIC2, RING1, RIPK, RLP21, ROPGEF10, ROPGEF14, RPH1,
RPS6, RTE1, RTFL11, RTFL12, RTFL13, RTFL14, RTFL15, RTFL16, RTFL17, RTFL19, RTFL22, RTFL6, RTFL7, RTFL9, SAC3C, SAG13, SAMC1, SAMC2, SAMTL, SAUR15, SAUR19, SAUR20, SAUR22, SAUR27, SAUR29,
SAUR36, SAUR63, SAUR68, SAUR75, SCPL34, scpl36, SFP2, SGB1, SGP1, SGP2, SHW1, SIAR1, SIS3, SK41, SKIP5, SLAH4, SLT1, SON1, SPL2, SPS1, SQE6, SQS1, SRS3, SSP4b, SSR16,
SUE4, TBL20, TCH3, TCL2, TET10, THAS1, THH1, TIM17-1, TIM17-3, TIM23-1, TIM23-3, TIM44-1, TLP4, Toc90, TOM20-1, TOM20-4, TOM3, TOPP2, TOPP5, TOPP6, TOPP7, TPD1, TPS3, TRH1, TSPO,
TTN9, UBC31, UCP3, UCP5, UGT85A4, UMAMIT19, UMAMIT2, UMAMIT23, UMAMIT27, UMAMIT28, UMAMIT3, UMAMIT34, UMAMIT44, UMAMIT45, UMAMIT46, UMAMIT8, UNE2, UNE7, UPB1, UPS1, UPS2, UPS3, UPS5, VAMP728, VTI13,
WAT1, WIH3, WRKY55, WSD1, YLMG2, YLS9, YSL5, YSL8, YUC2, ZCF37, ZCF61, ZIF1, ZIP4, ZPR1, ZPR2

Genes annotated directly: is active in, IBA | located in, ISM (28):
AT1G02150, AT1G28020, AT1G28510, AT1G32220, AT1G34160, AT1G62730, AT1G72420, AT2G41080, AT3G11380, AT3G24200, AT3G45740, AT3G56350, AT3G58150, AT4G17650, AT5G27460, AT5G52850, AT5G61400, AT5G64970, COQ3, COX10, EMB3101, FC2, IM, MEF19, mSFC1,
NHO1, RDH2, ZR3

Genes annotated directly: is active in, IBA | located in, IEA (16):
- AT1G02370 (Tetratricopeptide repeat (TPR)-like superfamily protein)
- AT1G06710 (Tetratricopeptide repeat (TPR)-like superfamily protein)
- AT1G22800 (S-adenosyl-L-methionine-dependent methyltransferases superfamily protein)
- AT1G32710 (Cytochrome c oxidase, subunit Vib family protein)
- AT2G35070 (uncharacterized protein)
- AT2G35090 (transmembrane protein, putative (DUF1640))
- AT3G01820 (P-loop containing nucleoside triphosphate hydrolases superfamily protein)
- AT3G09040 (Pentatricopeptide repeat (PPR) superfamily protein)
- AT3G25970 (Pentatricopeptide repeat (PPR) superfamily protein)
- AT4G01990 (Tetratricopeptide repeat (TPR)-like superfamily protein)
- AT4G10650 (P-loop containing nucleoside triphosphate hydrolases superfamily protein)
- AT4G32915 (glutamyl-tRNA(Gln) amidotransferase subunit C)
- AT5G16060 (Cytochrome c oxidase biogenesis protein Cmc1-like protein)
- AT5G57815 (Cytochrome c oxidase, subunit Vib family protein)
- AT5G60590 (DHBP synthase RibB-like alpha/beta domain-containing protein)
- GCP1 (glycoprotease 1)

Genes annotated directly: is active in, IBA (91):
DFD, AT3G20930, RABE1b, AT3G60210, ADK, RH39, IPT3, AT5G57080, AT3G02760, NUDT22, AT2G41790, ICDH, AT1G29870, AT2G39270, AT3G11350, IPT6, MORF2, AT3G08000, NFU1, LIF2, AT5G03406, AT4G10620, cICDH, THY-1, NFU2,
NDPK1, pde194, AT4G32590, EMB3129, DFB, AT1G10890, AT4G16155, AT4G23895, AT2G21550, RPL24, AT4G36580, AT3G57470, AT3G06530, AT5G08415, EMB3137, AT4G00234, AT2G32630, AT5G06220, AT2G25530, CSDP1, FAB1, LPD1, IDH-IV, LEA3, WHY1,
DFC, AT1G72820, ASP4, ASP3, AT4G26055, SHM3, RIF10, AT3G52660, NDPK2, BPG2, AT4G26210, IPT5, AT1G47578, AT4G33100, ASP2, AT3G20240, IPT8, AT1G60990, KASI, AT4G31050, IPT4, AT5G27280, CHL-CPN10, AT5G39900, AT2G26970,
IPT2, AT1G78180, AT1G68730, AT3G51870, NFU3, GRP2, EMB269, LYC, GRP2B, AT2G46580, IPT1, AT3G13120, AT1G28000, AT4G36390, TAAC, AT5G13340

Genes annotated directly: located in, IEA; ISM (192):
APO4 ARGAH1 AT1G03100 AT1G04900 AT1G05670 AT1G07740 AT1G07830 AT1G09220 AT1G09410 AT1G11710 AT1G12300 AT1G12775 AT1G13040 AT1G14450 AT1G16870 AT1G21730 AT1G22960 AT1G26740 AT1G26900 AT1G32415 AT1G43980 AT1G50400 AT1G52640 AT1G53600 AT1G56690
AT1G62680 AT1G62914 AT1G63070 AT1G63080 AT1G63130 AT1G64583 AT1G64600 AT1G68980 AT1G69350 AT1G71060 AT1G71210 AT1G73400 AT1G80150 AT1G80550 AT1G80880 AT2G01510 AT2G07672 At2g07672 AT2G07673 At2g07673 AT2G07674 AT2G07685 At2g07685 AT2G07686 At2g07686
AT2G07691 At2g07691 AT2G07692 At2g07692 AT2G07697 AT2G07701 AT2G07702 At2g07702 AT2G07708 At2g07708 AT2G07713 AT2G07724 AT2G07736 At2g07736 AT2G07737 At2g07737 AT2G07768 AT2G07776 At2g07776 AT2G07777 AT2G17525 AT2G18520 AT2G19870 AT2G26790 AT2G27800
AT2G34370 AT2G36980 AT2G37310 AT2G38420 AT2G38660 AT3G01740 AT3G02490 AT3G04750 AT3G06310 AT3G07290 AT3G14580 AT3G16710 AT3G24000 AT3G24360 AT3G25060 AT3G25210 AT3G51090 AT3G53360 AT3G54980 AT3G56030 AT3G59650 AT3G60150 AT3G60510 AT3G60980 AT3G61520
AT3G62470 AT3G62540 AT4G04790 AT4G09012 AT4G14050 AT4G19191 AT4G20930 AT4G26680 AT4G30000 AT4G31070 AT4G37190 AT4G39870 AT4G39952 AT5G04780 AT5G06400 AT5G08310 AT5G11310 AT5G12100 AT5G13230 AT5G14770 AT5G14820 AT5G15010 AT5G15280 AT5G15340 AT5G16640
AT5G18390 AT5G27395 AT5G37610 AT5G39800 AT5G40080 AT5G40410 AT5G42450 AT5G44710 AT5G46460 AT5G61220 AT5G66500 ATJ1 AtMg00030 AtMg00050 AtMg00120 AtMg00130 AtMg00260 AtMg00400 AtMg00450 AtMg00470 AtMg00550 AtMg00600 AtMg00630 AtMg00660 AtMg00680
AtMg00710 AtMg00720 AtMg00840 AtMg00850 AtMg00860 AtMg00870 AtMg00890 AtMg00920 AtMg00970 AtMg01000 AtMg01040 AtMg01060 AtMg01100 AtMg01110 AtMg01130 AtMg01180 AtMg01210 AtMg01220 AtMg01240 AtMg01330 AtMg01400 AtMg01410 BIO2 EMB1793 EMB2786
GATB GLX2-1 GulLO7 KDTA LOJ MAP1B MAP1D MEF18 MEF3 MEF9 orf107b OTP43 PYR4 RPF1 rps3 SLO1 VDAC5

Genes annotated directly: is active in, IBA | located in, IEA; ISM (14):
AT1G07615, AT2G20710, AT4G21705, AT1G03560, AT5G09450, AT3G13770, AT2G36260, AT2G04540, AT2G16710, AT5G16420, GDCH, AT3G28700, AT5G61990, AT5G03905

Genes annotated directly: located in, IEA (115):
- AGT3 (alanine:glyoxylate aminotransferase 3)
- APO3 (APO RNA-binding protein (DUF794))
- APPR6 (Tetratricopeptide repeat (TPR)-like superfamily protein)
- AT1G05860 (INO80 complex subunit D-like protein)
- AT1G09620 (ATP binding/leucine-tRNA ligases/aminoacyl-tRNA ligase)
- AT1G09794 (Cox19 family protein (CHCH motif))
- AT1G26750 (uncharacterized protein)
- AT1G28690 (Tetratricopeptide repeat (TPR)-like superfamily protein)
- AT1G29710 (Tetratricopeptide repeat (TPR)-like superfamily protein)
- AT1G29960 (Peptidase S24/S26A/S26B/S26C family protein)
- AT1G31760 (SWIB/MDM2 domain superfamily protein)
- AT1G33360 (ATP-dependent Clp protease)
- AT1G49650 (alpha/beta-Hydrolases superfamily protein)
- AT1G52191 (Thioesterase superfamily protein)
- AT1G52560 (HSP20-like chaperones superfamily protein)
- AT1G52825 (sporulation-specific protein)
- AT1G67460 (Minichromosome maintenance (MCM2/3/5) family protein)
- AT1G69485 (Ribosomal L32p protein family)
- AT1G71170 (6-phosphogluconate dehydrogenase family protein)
- AT1G71180 (6-phosphogluconate dehydrogenase family protein)
- AT1G76065 (LYR family of Fe/S cluster biogenesis protein)
- AT1G77010 (Pentatricopeptide repeat (PPR) superfamily protein)
- AT1G77170 (Tetratricopeptide repeat (TPR)-like superfamily protein)
- AT2G01130 (DEA(D/H)-box RNA helicase family protein)
- AT2G07683 (pseudo)
- At2g07683
- AT2G07693 (pseudo)
- At2g07693
- AT2G07715 (Nucleic acid-binding, OB-fold-like protein)
- AT2G07729 (pseudo)
- At2g07729
- AT2G10550 (uracil-DNA glycosylase)
- AT2G13420 (miscRNA)
- AT2G13440 (glucose-inhibited division family A protein)
- AT2G21045 (Rhodanese/Cell cycle control phosphatase superfamily protein)
- AT2G28050 (Pentatricopeptide repeat (PPR) superfamily protein)
- AT2G28815 (50S ribosomal protein L16)
- AT2G29020 (Rab5-interacting family protein)
- AT2G29590 (Thioesterase superfamily protein)
- AT2G31600 (INO80 complex subunit D-like protein)
- AT2G35030 (Pentatricopeptide repeat (PPR) superfamily protein)
- AT2G35795 (Chaperone DnaJ-domain superfamily protein)
- AT2G44065 (Ribosomal protein L2 family)
- AT2G44525 (NADH dehydrogenase ubiquinone 1 alpha subcomplex assembly factor-like protein (DUF498/DUF598))
- AT2G47020 (Peptide chain release factor 1)
- AT2G47320 (Cyclophilin-like peptidyl-prolyl cis-trans isomerase family protein)
- AT3G04130 (Tetratricopeptide repeat (TPR)-like superfamily protein)
- AT3G16175 (Thioesterase superfamily protein)
- AT3G20160 (Terpenoid synthases superfamily protein)
- AT3G22150 (Tetratricopeptide repeat (TPR)-like superfamily protein)
- AT3G22470 (Pentatricopeptide repeat (PPR) superfamily protein)
- AT3G25660 (Amidase family protein)
- AT3G26115 (Pyridoxal-5'-phosphate-dependent enzyme family protein)
- AT3G28570 (P-loop containing nucleoside triphosphate hydrolases superfamily protein)
- AT3G53860 (INO80 complex subunit D-like protein)
- AT3G56300 (Cysteinyl-tRNA synthetase, class Ia family protein)
- AT3G62810 (complex 1 family protein / LVR family protein)
- AT4G01030 (pentatricopeptide (PPR) repeat-containing protein)
- AT4G05090 (Inositol monophosphatase family protein)
- AT4G10320 (tRNA synthetase class I (I, L, M and V) family protein)
- AT4G11160 (Translation initiation factor 2, small GTP-binding protein)
- AT4G11690 (Pentatricopeptide repeat (PPR-like) superfamily protein)
- AT4G13360 (ATP-dependent caseinolytic (Clp) protease/crotonase family protein)
- AT4G13780 (methionine-tRNA ligase, putative / methionyl-tRNA synthetase, putative / MetRS)
- AT4G14615 (sporulation-specific protein)
- AT4G16835 (Tetratricopeptide repeat (TPR)-like superfamily protein)
- AT4G19220 (Tetratricopeptide repeat (TPR)-like superfamily protein)
- AT4G19440 (Tetratricopeptide repeat (TPR)-like superfamily protein)
- AT4G21192 (Cytochrome c oxidase biogenesis protein Cmc1-like protein)
- AT4G21880 (Pentatricopeptide repeat (PPR) superfamily protein)
- AT4G29120 (6-phosphogluconate dehydrogenase family protein)
- AT4G39050 (Kinesin motor family protein)
- AT5G14290 (Mitochondrial ribosomal protein L37)
- AT5G19830 (Peptidyl-tRNA hydrolase family protein)
- AT5G26680 (5'-3' exonuclease family protein)
- AT5G38830 (Cysteinyl-tRNA synthetase, class Ia family protein)
- AT5G39600 (39S ribosomal protein)
- AT5G47460 (Pentatricopeptide repeat (PPR) superfamily protein)
- AT5G49840 (ATP-dependent Clp protease)
- AT5G51440 (HSP20-like chaperones superfamily protein)
- AT5G52370 (28S ribosomal S34 protein)
- AT5G57250 (Pentatricopeptide repeat (PPR) superfamily protein)
- AT5G58005 (Cytochrome c oxidase, subunit Vib family protein)
- AT5G58990 (28S ribosomal S34 protein)
- AT5G59410 (Rab5-interacting family protein)
- AT5G63000 (Mitochondrial import inner membrane translocase subunit Tim17/Tim22/Tim23 family protein)
- AT5G63150 (uncharacterized protein)
- AtMg00010
- AtMg00280
- AtMg00490
- AtMg00880
- AtMg00940
- AtMg01010
- atpB (ATP synthase CF1 beta subunit)
- BAG5 (BCL-2-associated athanogene 5)
- emb1688 (Minichromosome maintenance (MCM2/3/5) family protein)
- emb2726 (elongation factor Ts family protein)
- FPS1 (farnesyl diphosphate synthase 1)
- HSP23.6-MITO (mitochondrion-localized small heat shock protein 23.6)
- MEF22 (mitochondrial editing factor 22)
- MEF8S (Pentatricopeptide repeat (PPR) superfamily protein)
- MGP3 (male gametophyte defective 3)
- MTSSB (mitochondrially targeted single-stranded DNA binding protein)
- NUDT12 (nudix hydrolase homolog 12)
- NUDT16 (nudix hydrolase homolog 16)
- NUDT17 (nudix hydrolase homolog 17)
- NUDT18 (nudix hydrolase homolog 18)
- PDF1B (peptide deformylase 1B)
- PMH1 (putative mitochondrial RNA helicase 1)
- PYD4 (PYRIMIDINE 4)
- RECA2 (recA DNA recombination family protein)
- RECA3 (RECA homolog 3)
- RPS14 (mitochondrial ribosomal protein S14)
- SRT2 (sirtuin 2)
- TO2 (thioredoxin O2)

Shown not to apply (8):
- AT3G49560 (Mitochondrial import inner membrane translocase subunit Tim17/Tim22/Tim23 family protein)
- AT4G26670 : located in, IDA PMID:24248378
- AT5G59850 (Ribosomal protein S8 family protein): located in, IDA PMID:11971146
- DL1C (DYNAMIN-like 1C): located in, IDA PMID:18502847
- FOLT1 : located in, IDA PMID:16055441
- MORF9 (plastid developmental protein DAG): is active in, IBA
- NOA1 : located in, IDA PMID:18469163
- RPS15A (ribosomal protein S15A): located in, IDA PMID:11971146

Complexes and other annotated entities (1):
- WHY2 complex: located in, IDA PMID:15967440

Further genes annotated to more specific terms (97):
DAA1, AT1G53030, AT3G07910, SQE2, AT1G26190, TOM7-2, AT2G46190, AT4G27340, rps19, ELM1, ND2, AT4G00585, AT5G43680, ND1, GLA1, AT1G04280, AT4G24860, RBL14, AT2G36550, AT5G18400, CXIP2, AT1G76200, UBP27, AT4G01310, PTAC9,
AT3G05550, AT1G65080, DEG4, AT5G47570, AT1G50140, AT1G65820, AT3G49560, AT1G47845, DEG11, EMB3113, AT1G62130, PETC, YMF16, AT3G19740, AT1G74130, RAP, AT2G07786, AT3G27930, HXK3, PRPL35, FRO3, AT4G28005, G1, AT3G25120, AT5G59613,
AT4G14145, AT4G28000, AT5G66650, AT5G10910, AT5G41685, AT1G06900, CB5-A, AT1G10865, CBR, FAC1, AT2G01460, AT1G29070, AT3G56120, DEG10, PAP9, AT5G37530, PHT3;2, AT4G26190, AT1G02890, EMB1241, DEG12, AT2G32340, AT4G02480, SDH8, TOM22-I,
AT1G28540, rps18, AT1G57610, AT1G05270, AT2G36540, AT4G21140, DEG3, ATH9, ALDH2B7, rps2, OSB4, AT5G51970, iPGAM1, AT2G31725, AT1G36390, AT5G52882, AT1G73980, AT3G29760, AtMg01200, AT4G11440, AT2G07785, ABCB28
